Disease: hereditary recurrent myoglobinuria
Species: Homo sapiens
Database: GenCC gene-disease validity submissions
Identifier: MONDO:0020504

Genes (4):
- LPIN1 (lipin 1): supportive (autosomal dominant, Orphanet)
- MT-CO1 (mitochondrially encoded cytochrome c oxidase I): supportive (autosomal dominant, Orphanet)
- MT-CO3 (mitochondrially encoded cytochrome c oxidase III): supportive (autosomal dominant, Orphanet)
- OBSCN (obscurin, cytoskeletal calmodulin and titin-interacting RhoGEF): supportive (autosomal dominant, Orphanet) PMID:34957489
